Relations of Homo sapiens MEMO1 in curated interaction databases, through Pathway Commons

MEMO1 interacts with AAR2 (BioGRID) [PMID 28515276]; ACE2 (BioGRID) [PMID 36057605]; AKR1A1 (BioGRID) [PMID 26344197]; AKR1B1 (BioGRID) [PMID 26344197]; ANKFY1 (BioGRID) [PMID 26186194]; BPNT1 (BioGRID) [PMID 26344197]; CAMTA2 (IntAct/BioGRID) [PMID 32296183]; CD93 (IntAct/BioGRID) [PMID 28514442, 33961781]; CFL2 (BioGRID) [PMID 26344197]; CGGBP1 (BioGRID) [PMID 33961781]; COPRS (IntAct/BioGRID) [PMID 28514442]; CT55 (IntAct/BioGRID) [PMID 32296183]; CUL3 (BioGRID) [PMID 21145461]; DDIT4L (IntAct/BioGRID) [PMID 32296183]; DICER1 (BioGRID) [PMID 26186194]; DISC1 (IntAct/BioGRID) [PMID 17043677, 31413325]; DNAAF2 (IntAct/BioGRID) [PMID 26186194, 28514442, 33961781]; DSTN (BioGRID) [PMID 26344197]; EMILIN3 (IntAct/BioGRID) [PMID 32296183]; ERBB2 (IntAct) [PMID 21840311]; FAHD1 (BioGRID) [PMID 35831314]; GALK2 (BioGRID) [PMID 26344197]; GGA2 (IntAct/BioGRID) [PMID 32296183]; HMBOX1 (IntAct/BioGRID) [PMID 26186194, 28514442, 33961781]; HNRNPH1 (BioGRID) [PMID 26760575].
MEMO1 interacts with INS (BioGRID) [PMID 32457219]; ITGA4 (BioGRID) [PMID 22623428]; KYNU (BioGRID) [PMID 26344197]; LNX1 (IntAct/BioGRID) [PMID 25416956, 32296183]; LOX (IntAct) [PMID 25118846]; LRRK2 (IntAct) [PMID 31046837]; LZTS2 (IntAct/BioGRID) [PMID 25416956]; MYC (BioGRID) [PMID 29467282]; NAXE (BioGRID) [PMID 26344197]; NEDD8 (BioGRID) [PMID 26344197]; PIH1D1 (BioGRID) [PMID 28515276]; PROSER2 (BioGRID) [PMID 33961781]; RAB30 (BioGRID) [PMID 33961781]; RAB4A (BioGRID) [PMID 33961781]; RAP2A (BioGRID) [PMID 33961781]; RBM45 (IntAct/BioGRID) [PMID 25416956]; REL (IntAct/BioGRID) [PMID 25416956]; RFK (BioGRID) [PMID 26344197]; RFX6 (IntAct/BioGRID) [PMID 32296183]; RMC1 (IntAct/BioGRID) [PMID 33144569]; SELENBP1 (BioGRID) [PMID 26344197]; SH3GL3 (IntAct/BioGRID) [PMID 31980649]; TACC1 (IntAct/BioGRID) [PMID 21516116, 25416956, 32296183]; TARBP2 (IntAct/BioGRID) [PMID 26186194, 28514442]; TCF4 (IntAct/BioGRID) [PMID 25416956, 32296183].
MEMO1 interacts with TRIM27 (IntAct/BioGRID) [PMID 25416956]; TRIM28 (BioGRID) [PMID 29955894]; TRIM67 (BioGRID) [PMID 36215168]; TRIP6 (IntAct/BioGRID) [PMID 25416956]; UBE3D (IntAct/BioGRID) [PMID 26186194, 28514442, 33961781]; UPF1 (IntAct/BioGRID) [PMID 26186194, 28514442, 33961781]; VCAM1 (IntAct) [PMID 22623428]; WDR54 (IntAct/BioGRID) [PMID 26186194, 28514442, 33961781]; YKT6 (BioGRID) [PMID 26344197]; ZBTB22 (IntAct/BioGRID) [PMID 32296183]; ZNF655 (IntAct/BioGRID) [PMID 32296183].
MEMO1 is in a complex with ERBB2 (CORUM) [PMID 15156151]; SHC1 (CORUM) [PMID 15156151].